# RS domain binding

Organism: Canis lupus familiaris
Source: Gene Ontology annotations
Aspect: molecular function
Evidence codes: IEA electronic annotation

Binding to an RS domain of a protein; RS domains are usually highly phosphorylated and characterized by the presence of arginine (R)/serine (S) dipeptides. The RS domain promotes protein-protein interactions and directs subcellular localization and, in certain situations, nucleocytoplasmic shuttling of individual SR proteins. They also play a role in splicing.

Genes annotated directly (3):
- SON (SON DNA and RNA binding protein): enables, IEA
- RBM39 (RNA binding motif protein 39): enables, IEA
- SRSF5 (serine and arginine rich splicing factor 5): enables, IEA

Identifier: GO:0050733
Parent terms: is a protein domain specific binding
